Organism: Homo sapiens
Source: miEAA, miRTarBase mature

microRNAs (1):
- hsa-miR-335-5p

microRNA set: PIP5KL1
